# RNA Polymerase Inhibitor

Organism: Homo sapiens
Source: Enrichr library MAGMA Drugs and Diseases
Set type: genes mapped to variants associated with a trait
Resource: https://github.com/nybell/drugsets/tree/main/DATA/GENESETS

Genes (17):
ALOX15, APEX1, AR, CYP1A2, CYP2D6, CYP3A4, EHMT2, ESR1, HTT, NR3C1, POLR2A, PPARD, RECQL, RORC, RXRA, THRB, VDR
